# EPB41

Organism: Homo sapiens
Source: Harmonizome dataset Hub Proteins Protein-Protein Interactions
Set type: hub protein
Association: protein-hub protein associations from aggregated protein-protein interaction data
Measurement: association by data aggregation

erythrocyte membrane protein band 4.1. The protein encoded by this gene, together with spectrin and actin, constitute the red cell membrane cytoskeletal network. This complex plays a critical role in erythrocyte shape and deformability. Mutations in this gene are associated with type 1 elliptocytosis (EL1). Alternatively spliced transcript variants encoding different isoforms have been described for this gene.[provided by RefSeq, Oct 2009] (NCBI Entrez Gene Database, 2035)

Genes (152):
IARS1, CRYAB, PSME3, CALM3, MRPL57, ERBB2, SRP9, PFAS, PRKCB, ACP1, HPRT1, SLIRP, SNX3, TIMM13, HADHA, NUP155, CACYBP, UBE2V1, TXN, VARS1, PCBD1, NUMA1, YWHAG, PSMB7, C2CD2L,
ADAM22, HIGD1A, TPM2, BCAM, PFN2, SNU13, YWHAB, DYNLL1, EIF3A, CLIC1, MYH9, ATP5PO, RAB8A, PSMB5, SPTB, CASK, SPTBN1, ACTA1, TUFM, PSMC4, CSTB, YWHAQ, FHL1, U2AF1, PSMB3,
DHX9, DCTN1, COX5B, TPM1, PSMA1, RPS3A, MACROD1, VAMP3, PCMT1, CYCS, TUBA4A, ECHS1, PSMA6, LRRC59, CALR, TPT1, MPP1, PIN1, SCP2, HSPE1, RPL38, DLG1, S100A11, EPB42, MYL1,
CDK2, MTPN, RAB5C, TRMT112, CDK1, GRIA1, INA, COPZ1, LRPPRC, SEC14L1, PAICS, TAGLN2, SNRNP200, PEBP1, MAPRE1, AK2, ELOC, ACTB, CDKN2A, PAFAH1B2, TXNDC17, DYNC1H1, MIF, PSMA7, MYH10,
GOT2, STIP1, UBE2L3, TMEM33, RPS21, CPAP, GYPC, DYNLRB1, CD44, PHB2, APP, CBR1, KPNA2, PTPN11, FKBP1A, NPPA, SAR1A, TSN, EIF3G, ATP6V1E1, GDI1, FABP5, DRD2, EEF1B2, RAB11B,
TJP1, EGFR, RAB10, NEFL, SMAD3, PNP, TJP2, CTNNAL1, PIN4, ACTG1, MYH1, DRD3, RANBP1, FKBP2, SPTAN1, EIF1, DAD1, EIF4G1, ATP5MG, VARS2, CLNS1A, SLC4A1, PSMB1, U2AF2, PCNA,
RAB2A, SPTBN2

Link: http://www.ncbi.nlm.nih.gov/gene/2035
